Organism: Homo sapiens
Source: ChEA3, ReMap ChIP-seq library
Content: genes near the strongest ChIP-seq peaks of the factor, merged over experiments

Putative targets (1453):
LINC01342 MIR200B MIR200A MIR429 FAAP20 B3GALT6 C1QTNF12 SDF4 AGRN TTLL10 MIR6727 ACAP3 PUSL1 INTS11 CPTP C1orf159 ARHGEF16 TAS1R3 TNFRSF4 TTLL10-AS1 MIR4254 DEPP1 ZBTB7B MIR6726 SKI
DCST2 DCST1 LRRC45 MAP3K6 CENPX EPHB3 ISG15 PRKCZ-AS1 SHMT2 MIR6808 UBE2J2 HES4 ADGRB2 LENEP LINC01786 TNFRSF18 SCNN1D RAC3 SAMD11 NES DUS1L NXPH4 DCST1-AS1 SYTL1 PRKCZ
DCXR TMEM72-AS1 RASSF4 NOC2L KLHL17 FCN3 RFNG ADAM15 GPS1 MIR4740 COXFA4L2 FLAD1 RNF223 RET HOXD9 GPR153 MIR33B MIR6777 BAHCC1 NUDT8 DVL1 SREBF1 HOXD10 LINC01840 FASN
PLEKHN1 HOXD11 HOXD8 PAX7 CLCN2 POLR2H CRLF1 TMEM59L HES3 SLC25A10 TMEM278 HOXD12 COL16A1 MIR4258 AHDC1 ANKRD65 HOXD3 TBX10 HOXD-AS2 MRPL12 CKS1B PERM1 SHC1 CBX8 LINC01770
RNU6ATAC11P ASPSCR1 VWA1 MRPL20 FXYD4 TENT5B RN7SL657P UCKL1 EFNA4 ADPRS UCKL1-AS1 BHLHE23 COL8A2 MIR10B CD164L2 LINC01749 ICMT-DT HOXD4 HOXD13 ICMT LINC01977 C1orf167 MXRA8 CCNL2 MIR4420
PEX10 TNFRSF25 SIX3 SIX3-AS1 ZNF512B LAPTM5 MIR6731 SLC25A34 KIF17 AGTRAP TMEM82 MIR3186 MIR6786 LINC01833 MATN1 CBX4 SDC3 MIR4425 THPO MIR4632 RNU6-48P TMEM105 MIR551A PFKL TNFRSF1B
MIR7846 MATN1-AS1 GATA5 ZNF22 AURKAIP1 CHRD NOTUM MIR9-1 DLL4 TEKT2 TEX19 RER1 MORN1 COL18A1 HOXC4 ISYNA1 MIR9-1HG ZNF22-AS1 SLC25A34-AS1 PLCH2 SECTM1 COL18A1-AS2 SLCO4A1-AS1 SMCR5 MIR647
PEAR1 TMEM222 NDUFV1 PYGO2 FGR TMEM52 NDUFV1-DT UTS2R GNB3 GABRD MIR1914 CRABP2 TRIM46 PTK6 HOXC8 KRTCAP2 PRDM16 LMNA MEX3A REX1BD MEGF6 HOXC5 FOXCUT TRNP1 PRDM16-DT
FOXC1 INSRR CD7 EVX2 STAC3 EVA1B MIR615 RN7SL155P MAP7D1 FAM89B EHBP1L1 SRMS FNDC11 TRAPPC3 MIR657 ACY3 ARL16 EPHA2 MIR3065 ZNRD2 ZNRD2-DT MAD2L2 DRAXIN LINC01398 SAMD10
HGS CDCA3 MUC1 USP5 HOXB5 TCEA2 SOX18 RAI1-AS1 KCNK7 PHF13 MAP3K11 MELTF-AS1 PCNX3 TPRG1L HPCA MIR92B DHRS3 KLHL21 LMAN1L CALML6 FBLIM1 TBC1D10C LINC00029 SQSTM1 PPDPF
PRPF6 LINC01056 MGAT4B MIR1229 ANKRD63 HOXB3 HOXB6 CPLX3 GPR3 LINC00482 CDC42EP4 MYADML2 COL9A3 RNU6-1238P TMEM198 CHPF EFNA3 CFAP74 PYCR1 ABHD8 CARNS1 C12orf57 RNU7-1 SLCO4A1 SH2D5
HOXC-AS1 DDA1 BMF-AS1 FAM131A PTPN6 GFOD3P TMC8 MIR1469 TFAP2A-AS1 RASGEF1A TMC6 FBXO6 LINC01971 RPS6KB2 CBX2 RPL22 KLHL26 P3H3 STRA6 RPS6KB2-AS1 MFAP2 PPP1CA LTBP3 HOXB8 PTPRCAP
HOXB4 MIR10A TBX2 FOXO6 BAD TMEM54 HOXC-AS2 MIR3132 GPR137 EXOC7 ANKRD13D OGFR-AS1 RENBP LTC4S PHGR1 DISP2 OGFR KCNK4 TMEM88 DGKZ MILIP CHD5 MAFG CORO1B MIR1250
AIRE FBXO2 FADS3 RNF207 FBXO44 HOXC9 MIR4688 LAMA5 NR4A1 KDM6B COL18A1-AS1 RNF157-AS1 SSBP4 PLK3 CRACR2B CXXC5-AS1 CCDC33 ATAD3C PEF1 FOXJ1 DYNLT4 CRYBG2 ANO8 LINC00315 ZBTB48
GTPBP3 MIR4492 CD151 MCRIP1 IFFO2 UPK2 CCDC27 CYB5D1 CHAC1 CCDC85B BTBD19 FIBP BCL9L RPS21 PPP1R27 RAB25 CXXC5 TFAP2A MDK RN7SL371P GPC1 CCDC9B SOCS3 THAP3 RN7SKP16
CXCL12 SEMA4C MYO1C CABP4 CATSPERZ HES2 ESPN MIR196A2 MIR6787 GPR152 NAA10 MIR1228 NDUFS8 ARHGAP4 MIR4316 PBXIP1 MIR6730 IFFO1 MIB2 SIRT7 GAPDH ABHD16B MIR3196 TBX2-AS1 DMBX1
KIF26A LRRC71 DMRTA2 CACNA1G-AS1 TP73 CYMP-AS1 LINC02875 COL2A1 WRAP73 CPN2 AP2M1 RUNX3 ABCF3 MIR4252 PIGZ PNPLA2 PRR7-AS1 MIR7113 CACNA1G HOXC6 LINC00261 PRR7 CELSR2 BIRC7 FNDC10
SAMD14 LRRC10B CRTC2 MIR4691 MIR4488 HNRNPF TNFRSF6B CASZ1 EDN2 FOSL1 TPD52L2 ITGB4 MRGBP MIR6737 CDC42BPG BCAN HES7 GATA2-AS1 CCND1 RPS15 MIR4689 EEF1A2 LINC00205 LINC01264 APC2
MIR200CHG SOX2 POFUT2 AVPR2 MIR6882 NECAB3 L1CAM RNU6-1313P FNDC5 MIR3605 RASD1 RHOC ATN1 MIR6829 C20orf181 ACTL10 MIR4758 SLC45A1 MIR200C PTPRU LINC00316 ALOXE3 DLX4 CYP26B1 PPM1J
FES LINC01979 HCFC1-AS1 GRK2 ITGB7 DBN1 ESRRA LAMA5-AS1 BEST4 HAGLROS MIR141 TP53I11 FGF11 IL40 TNK2-AS1 GPR162 C20orf204 CTSW PLEKHG6 PLCB3 DENND4B CHRM4 MIR4690 MNT ISL2
LINC02574 TMEM102 TCIRG1 FLNA ZGPAT ARFRP1 PRSS56 POLR2L PCYT2 TAL1 TSPAN4 RNU6-236P CABLES2 EIF3I TMEM234 SNORA52 PPP1R14B ULK3 RNU7-95P RTEL1-TNFRSF6B GLI2 TPI1 SMIM5 LINC00686 CHRND
MIR6883 HCFC1 SSH3 RTEL1 STMN3 MIR149 ACTG1 HOXB9 PIDD1 SMIM1 RPLP2 MNMIP1 HEXD CD9 RNU5E-6P SIPA1 HCRTR1 ARHGEF19-AS1 OGFOD3 SSR4 SPEM2 GATA2 NR2F2-AS1 TMEM187 CREB3L4
IDH3G BMF FAM131C ARHGEF19 WNT11 DLX2 DLX2-DT FKBP2 RNA5SP392 MAN2A2 SLC16A3 LLGL2 RN7SL688P MIR4513 HOXC-AS3 NPHP4 SPEM1 TAFA3 C20orf144 GRIK3 SPSB1 HDDC3 ZNF710-AS1 MIR219A2 SLC39A1
CAPN10-DT CAPN10 HOXC10 LRRC15 FURIN PLCB2-AS1 OVOL1-AS1 ARID5A GBX2 NOP2 FOXA2 TMEM134 CLCF1 DLX1 EFEMP2 CHRNB1 LINC00887 ALDH4A1 LINC01970 UNC45A EMD PIK3R2 DCDC2B ALDH3B1 AMH
OVOL1 RN7SL236P MIR4321 ASIC4 MIR5100 MRPL34 KCNAB2 ANKMY1 IFI30 MIR6815 TSEN54 ADRM1 VPS18 MIR6868 CASKIN2 SLC38A10 CHRM1 SRPK3 CAMKK1 RGMA INHA RCOR2 RASGRP2 MIR124-3 JUND
HEXD-IT1 LHX2 MIR3188 SLC2A4RG CLSTN1 ATP13A2 MIR6746 LIME1 LDLRAP1 VEGFB HOXB-AS2 LAMTOR2 CD248 INAFM2 UBA52 NR2F2 ECE1 TNK2 GRK6 ADAMTS2 SLC6A9 ARHGAP45 SEMA4A IQCC CA4
PPP1R9B F12 MECR ANKRD39 EFNB3 FOXF2 SCARNA12 MAP2K3 NPB IQCN TMEM200B MIR6753 TMEM63A MIR6720 HOXB-AS4 PIEZO1 MIR1290 ANKRD23 SLC17A9 DPM3 EFNB1 KCNJ12 HELZ2 ZDHHC19 RAB3IL1
E2F1 SLC51A RNPEPL1 PITX1 PFN3 RNU6-1123P RSPO1 TAMALIN SLC50A1 PITX1-AS1 RBBP8NL WDR24 FSCN2 RHBDL1 JMJD8 STUB1 LINC01978 PAK6-AS1 GLI1 SGSH SLC26A11 HAR1A HAR1B ZBTB46 EFNA1
UBQLN4 OBSL1 DNAJC4 LINGO1-AS1 RNU6ATAC18P CIMIP2C PDLIM7 HES1 MTX1 YTHDF1 NRXN2 CYBC1 AP5B1 MIR765 SNORD66 PLEKHJ1 TP53 HEXIM1 RCCD1 FOSL2 SYT7 MIR6813 FBXL15 LINC02116 CSNK1D
CLCN6 ASS1 EPIST MIR203A TNFRSF1A PLCB2 THBS3 MIR6814 SSU72 PTMA NLGN2 WRAP53 TLX3 SF3A2 MIIP NARF RN7SL391P MIR4257 METTL25B PSD NAA40 EPHA8 UNC93B1 MIR6738 ISG20L2
TMEM256 TMEM256-PLSCR3 C19orf25 NTSR1 SLC2A1-DT DAZAP1 KCNN3 SLC2A1 MIR6789 RN7SL574P SLC33A2 GPT HOTAIR MIR5008 MTHFR RNU6-485P TMEM259 RNU6-2 MIR1244-1 CNN2 OTOF ADAMTSL4 CLCNKB PGLS RHOT2
TRPT1 MYRF HTR6 MIR6872 MIR6729 LRRC23 FOXD2-AS1 FOXD2 NUDT22 TMEM151A RN7SL649P C11orf68 MEF2D ELL KIAA1614-AS1 NOL3 DRAP1 WNT4 NADK ZNF683 REEP6 PCSK4 KCNIP3 SNORD38A C1QC
SLC45A3 OXLD1 CFL1 NPTX1 FLII TNRC18 PLXNB3 HOXC11 TLX2 MIR1227 YIF1A RNA5SP43 GNG3 EN1 C1QA DMRTB1 FENDRR CCDC137 HSPG2 CCDC24 PER1 C1QTNF5 SEMA3B SEMA3B-AS1 RPL18A
PGS1 LSMEM2 EFHD2 CCDC28B ANKRD33 NCAN HSD17B1 MIEF2 SNORA68 HSF4 PSMA7 SS18L1 SLC39A13 MIR6127 MIR6071 SIX2 AIP FOXF1 PCGF1 PLEKHG5 SLC30A2 EMX2OS PHB2 MIR183 SNORD46
CSK DUSP28 RRP1 MPV17L2 NKAIN1 EMG1 MIR96 SLC25A22 ACOT7 NIBAN3 GCGR RN7SKP91 EMX2 HOXB-AS3 P4HB UNC13D F2RL3 NHSL3 C1RL MIR196A1 RNF26 MIR3202-1 TRMT112 PRDX5 ENO2
PLCD3 BSCL2 SCNN1A HS3ST3B1 LTBR RGS19 MIR499A MIR941-5 PLOD1 SNORD55 JAK3 PSRC1 SELENON MIR941-4 FAM167B IRX4 CAMK2N2 DQX1 KCNN1 MIR6785 OPRL1 NAGLU AATBC OTUB1 KHK
RN7SL614P PRCD PANO1 MIR941-2 PLEKHH3 MIR4487 SLC19A1 GRIN3B C1RL-AS1 ACBD4 STEAP3 RBP5 TMEM72 FBXL16 INHBE A3GALT2 ALYREF LINC01814 PDE4C CERCAM SNORD3J ERLN SHANK2-AS2 MYH7B USHBP1
UBE2I FOXD3-AS1 MELTF KIAA2013 RNU6-176P NR2C2AP EMILIN1 CHRNG RPS8 FOXD3 RIPK4 COMP HOXB7 SPATA20 NHLRC4 PIGQ FGF4 SNED1 LINC01956 ARF1 ZIC5 TMEM240 MIR6068 RECQL4 NRROS
PIGX ANAPC11 LRRC14 RPL10 ABCA7 CLSTN3 LBX2 KIAA1614 MFRP HTRA2 GAMT KLF11 MTA2 PXDC1 KIRREL1 ARHGEF10L MMP23B RHBDF2 ZIC2 MIR6752 BAHD1 AUP1 LBX2-AS1 RAI1 DPH1
SHANK2-AS1 OTX1 TRIM65 NOL4L-DT PAQR6 MIR1-1HG RTN4RL1 PLSCR3 TRADD MUS81 BAIAP3 ROM1 CRMA TINAGL1 LRRN4CL EEF1AKMT4-ECE2 TSPAN9-IT1 ANKLE1 FBXL8 ALG3 MFN2 CANT1 CNTNAP1 SLC5A5 C1QB
RARG RN7SL363P SIM2 UMODL1-AS1 DNAJB8 GMPPA COASY EML3 PAX3 CCDC140 TSPEAR PADI3 DVL3 TBX4 MIR1-1 PDZK1IP1 LINC00659 GALK1 S100A3 HOXB2 PIF1 IFRD2 MRPL24 ARHGDIA ARID3A
SNAPIN S100A5 S100A4 LEMD1 RNA5SP45 OVCA2 DOK3 MIR182 LRFN4 UNC5A ARHGEF17 ATOH8 RBFOX3 JTB RPS6KA1 CCR10 LINC01993 NEURL3 CHST1 HYAL2 COPZ2 DNAJC5 MIR152 CUEDC2 NOL4L
IFI6 SYNGR2 TRIM62 MIR4489 MIR4695 CHMP6 LINC01778 MRPL38 NECTIN1 SLC6A19 MATCAP1 ENGASE FKBP8 SCARNA11 WNT9A HOXB-AS1 HDAC10 SMTNL2 NDUFAF8 RNA5SP468 TEPSIN PITPNM1 LINC01063 TTC34 URM1
TRIM7 DNAH2 CYB561 NATD1 LINC00163 LCK ONECUT1 CRTC1 FGF3 CSAD LINC00165 CCND2-AS1 BGLAP LGALS3BP PDE6G PICSAR PHYKPL TUSC2 CRK P3H4 TSKU MARCKSL1 ZNF740 FKBP10 MARS1
RNF213 IRX1 PDGFRB NAA80 CCND2 HYAL3 EHD1 WBP2 ADAMTSL5 NFE2L1 RXFP4 HYAL1 NKAIN4 BAIAP2 CLCNKA TFF3 ARFGAP1 MIR4692 TMEM235 BAIAP2-DT CNIH2 B4GALT2 PSMC3 HSPB7 NAGS
PYY RN7SL259P MIR9-3 RN7SL473P CDK2AP2 NFKB2 POU3F3 KXD1 KISS1R MMP24OS OST4 TMEM250 DUSP9 PRR35 NCBP2AS2 TRIM41 CCDC57 HEXIM2 DISP3 NCBP2 MIR4638 PLXNA3 ILF2 S100A6 DPP3
NGFR MIR135B GFPT2 TUBGCP6 HOXD1 GPR17 WNT5B TUT1 SDK2 BCL6B MIR1224 CSTB RNU7-103P PRDM12 MLX C1QL4 COLGALT1 H6PD PANTR1 PHLDB1 LINC00466 RAB3A FAM110D PSD2-AS1 CHD4
PLEKHO2 LINC01962 MIR7704 EIF6 TAS1R2 CLDN6 TNFRSF12A SACK1C-AS1 HAGLR COL6A1 LINC01756 IGSF9B MIR6858 NARF-AS1 KCNQ1OT1 CORO2B EXTL1 DNAJB8-AS1 RASSF1-AS1 MYO15B VAMP2 RHBG HOXA10 MIR133A2 FAM50A
MLF2 MIR497HG LAG3 MIR132 GPR35 LOXL1-AS1 CHD3 MIR212 LKAAEAR1 CACNA2D4 FERMT3 RIN1 RN7SL215P CDT1 OTOP2 CIMAP2 CTDSP1 CTRC OAZ1 NAA38 PADI1 ACTRT2 TNFRSF8 LINC02069 MAPK12
USH1G JSRP1 TRIM47 CLDN9 HOXA9 MCAM SOX12 LRTM2 POLR2E CSGALNACT2 NACC2 SLC34A1 CPT1A KLHL30 GJB3 PYGM ATP6V0B MIR146B FOXS1 MIR497 HOXA11-AS LHX4 RNU6-994P TEX44 LOXL1
PTMS KIAA0319L COPE GRHL3 RFX4 RNU5E-4P MIR192 DDX49 GALR2 ECEL1 MIR195 LRRC47 LRRC24 OBSCN-AS1 MRGPRF-AS1 MIR194-2 ADISSP MIR4441 COX8A UBXN1 THOC6 SLC27A1 HOXA11 ZNF436 INHBB
D2HGDH METRN TSSK3 CCT3 RN7SL600P NCDN PRDM6 SGCA ZNF436-AS1 ZBTB46-AS1 MIR3620 OBSCN PRCC LINC01159 HIC1 HCFC1R1 BSND R3HDM4 MRGPRF MIR1915HG TBC1D17 RNU6-487P RN7SL646P ATF4 ITPKB-AS1
P2RX1 ARAP1 ADAM11 SLC12A5-AS1 OTOP3 SMCR2 PNKP DIPK1B AKT1S1 MIR196B LSM14B SLC12A5 PKDCC MIR1915 STARD10 SFN HOXA10-AS PPP1R1A POU3F1 B3GAT3 RNU6-1 RNU6-949P CEND1 RASSF1 SPOCD1
GAL3ST2 FLRT1 ZMYND10-AS1 TMEM51 RNU5E-1 TMEM51-AS1 MIR9-3HG IRX2 MIR5689HG KLHDC7A DDX41 TTC22 VWA5B2 PKNOX2 IRX2-DT GDI1 FOXE3 SPAG7 LINC01346 PREX1 ACVRL1 PKNOX2-AS1 EEF1G RNF227 RNU1-134P
MIR194-2HG SLC22A4 B3GNT9 ATG9B MIR26B ADM BACC1 NKX2-2 SPEF1 PROK1 NARF-IT1 AGPAT2 GREP1 BTG2 C1orf232 RNU6-1028P SAXO4 KCNK15 KRTAP10-12 WNT1 KCNK15-AS1 NKX2-2-AS1 IDH2 RBM38 SNORA70
GPN2 NDST1-AS1 BTG2-DT RHOV MCF2L GID8 GJA4 NCBP2-AS1 CHTOP NDST1 IDH2-DT KNSTRN BST2 BISPR MVB12A SRP68 C8orf82 NEURL1B MIR1301 MIR6864 NPR1 LTO1 LPAR5 DIDO1 TFAP2E
RNU6-940P TTYH2 ZNF593 PPP1R16A RNU6-45P HOXC12 HPCAL4 LINC00518 MAPK11 AHNAK EXOC3L1 MIR6865 PDLIM4 P4HA2 PPIE DPH2 CDX1 GGT6 SCARNA21 RNU6-1243P RNASEK-C17orf49 WNT10B JUNB RNASEK NEAT1
ALOX12-AS1 MIR661 FOXH1 TNK1 LINC01679 RNA5SP75 ITGB2-AS1 LINC02054 MIR5684 CCDC124 LBHD1 LINC00942 C1R RN7SKP239 SSBP3-AS1 TTLL9 LINC01345 GNB1 DUSP15 LHX5-AS1 FADS6 CFAP410 ICAM5 ANO1-AS1 NKX2-5
TK1 CERS1 AMPD3

Transcription factor: PRDM14 (PR/SET domain 14)
